Phenotype: impaired coordination (part 2 of 2)
Species: Mus musculus
Database: Mouse Genome Informatics, Mammalian Phenotype annotations of single-gene genotypes
Description: reduced ability to execute integrated movements of muscle
Identifier: MP:0001405
Synonyms: impaired motor coordination
Parent terms: is a abnormal motor coordination/balance
Child terms with annotated genes: impaired limb coordination (82); impaired fine motor coordination (5)

Genes whose perturbation gives this phenotype, continued:
- Pfdn1 (prefoldin 1): Pfdn1<Gt(GTR1.3)1Rul>/Pfdn1<Gt(GTR1.3)1Rul> PMID:18566413
- Cacna1g: Cacna1g<tm1Hssh>/Cacna1g<tm1Hssh> PMID:21621520; Cacna1g<em1Ftan>/Cacna1g<em1Ftan> PMID:31229688; Cacna1g<em1Ftan>/Cacna1g<+> PMID:31229688
- Rab18 (RAB18, member RAS oncogene family): Rab18<m1Hongc>/Rab18<m1Hongc> PMID:25779931
- Itsn1: Itsn1<Gt(pT1ATGBetageo)1Ruiz>/Itsn1<Gt(pT1ATGBetageo)1Ruiz> PMID:23447614
- Cdk5r1: Cdk5r1<tm1Ohsh>/Cdk5r1<tm1Ohsh> PMID:24802945
- Atp7a: Atp7a<Mo-10H>/Y; Atp7a<Mo-12H>/Atp7a<+>
- Apc2: Apc2<tm1Mno>/Apc2<tm1Mno> PMID:22573669
- Igdcc3: Igdcc3<tm1Sms>/Igdcc3<tm1Sms> PMID:11486040; Igdcc3<tm1.1Sms>/Igdcc3<tm1.1Sms> PMID:11486040
- Ss18l1: Ss18l1<tm1Ghsh>/Ss18l1<tm1Ghsh> PMID:14716005; Ss18l1<em1Zqi>/Ss18l1<+> PMID:30976389; Ss18l1<em2Zqi>/Ss18l1<em2Zqi> PMID:30976389
- Pmp22: Pmp22<Tr-J>/Pmp22<+> PMID:17701891; Pmp22<Tr-3H>/Pmp22<+> PMID:12359155
- Gars1: Gars1<C201R>/Gars1<+> PMID:19470612
- Gigyf2: Gigyf2<Gt(XH076)Byg>/Gigyf2<+> PMID:19744960
- Atp1b2: Atp1b2<tm1Msch>/Atp1b2<tm1Msch> PMID:7525597
- Srrm3: Srrm3<Gt(IST12726F8)Tigm>/Srrm3<Gt(IST12726F8)Tigm> PMID:30995482
- Cybb: Cybb<tm1Din>/Cybb<tm1Din> PMID:16847341
- Optn: Optn<em1Hyua>/Optn<+> PMID:33723228
- Efnb3: Efnb3<tm1Henk>/Efnb3<tm1Henk> PMID:11182083
- Ntrk3: Ntrk3<tm1Bbd>/Ntrk3<tm1Bbd> PMID:8145824
- frqz: frqz/frqz PMID:16972005
- Coa8: Coa8<em1Zev>/Coa8<em1Zev> PMID:30552096
- Mcoln3: Mcoln3<Va>/Mcoln3<+>
- Ctnnd2 (catenin delta 2): Ctnnd2<tm1Lxin>/Ctnnd2<tm1Lxin> PMID:15380068
- Slc9a6: Slc9a6<tm1Dgen>/Y PMID:21964919; Slc9a6<tm1Dgen>/Slc9a6<+> PMID:26515654
- Hspb8: Hspb8<tm1Vti>/Hspb8<tm1Vti> PMID:28780615
- Cox6a1: Cox6a1<tm1(KOMP)Wtsi>/Cox6a1<tm1(KOMP)Wtsi> PMID:25152455
- Klc1: Klc1<tm1Gsn>/Klc1<tm1Gsn> PMID:10491391
- P2rx2: P2rx2<em1Xzl>/P2rx2<+> PMID:33791800
- Adamts4: Adamts4<tm1Dgen>/Adamts4<tm1Dgen>
- Slc6a3: Slc6a3<tm1Mca>/Slc6a3<tm1Mca> PMID:12617953
- Atp2b2: Atp2b2<dfw-i5>/Atp2b2<dfw-i5> PMID:23792079
- Stxbp5l: Stxbp5l<tm1.1Aljg>/Stxbp5l<tm1.1Aljg> PMID:24744148
- Pafah1b1: Pafah1b1<tm1Awb>/Pafah1b1<+> PMID:10541472
- L1cam: L1cam<tm1Sor>/Y PMID:9580664; L1cam<tm3.1Vlem>/Y PMID:20127821; L1cam<tm4.1Vlem>/Y PMID:20127821
- Ube3a: Ube3a<tm1Alb>/Ube3a<+> PMID:24385930; Ube3a<tm1Jwf>/Ube3a<+> PMID:11895368; Ube3a<tm1Yelg>/Ube3a<+> PMID:25866966
- Kel: Kel<tm1Slee>/Kel<tm1Slee> PMID:19544475
- Reep1: Reep1<Gt(OST398247)Tigm>/Reep1<Gt(OST398247)Tigm> PMID:27638887
- Stmn2: Stmn2<em1Jmi>/Stmn2<em1Jmi> PMID:35767949
- Dnase1l1: Dnase1l1<tm1Dkfz>/Dnase1l1<tm1Dkfz>
- Ndn: Ndn<tm1.1Mus>/Ndn<+> PMID:17116257
- Ntsr1: Ntsr1<tm2Dgen>/Ntsr1<tm2Dgen> PMID:11752130
- Tpp1: Tpp1<tm1Plob>/Tpp1<tm1Plob> PMID:15483130; Tpp1<tm1Dgen>/Tpp1<tm1Dgen>
- Cntnap4: Cntnap4<em1Smoc>/Cntnap4<em1Smoc> PMID:32194851
- Cdkl5: Cdkl5<tm1.1Joez>/Y PMID:23236174
- Atxn3: Atxn3<tm2.1(ATXN3*)Mfig>/Atxn3<+> PMID:25301414
- Nf2: Nf2<tm2Gvn>/Nf2<tm2Gvn> PMID:23455610; Nf2<tm2Gvn>/Nf2<+> PMID:23455610
- Hsd17b2: Hsd17b2<tm1Mpo>/Hsd17b2<tm1Mpo> PMID:18048640
- En2: En2<tm1Alj>/En2<tm1Alj> PMID:8652061; En2<tm1Alj>/En2<tm1Alj> PMID:16935268
- Slc26a4: Slc26a4<tm1Egr>/Slc26a4<tm1Egr> PMID:11152663; Slc26a4<tm1.1Dontu>/Slc26a4<tm1.1Dontu> PMID:21811566
- Rai1 (retinoic acid induced 1): Rai1<tm1Jrl>/Rai1<tm1Jrl> PMID:17517686
- Wdr81: Wdr81<nur5>/Wdr81<nur5> PMID:23595742
- Elp6: Elp6<m1Anu>/Elp6<m1Anu>
- Snph: Snph<tm1Zhs>/Snph<tm1Zhs> PMID:18191227
- Gnao1 (guanine nucleotide binding protein, alpha O): Gnao1<tm1Lbi>/Gnao1<tm1Lbi> PMID:9501252; Gnao1<em1Rneu>/Gnao1<+> PMID:30682176; Gnao1<tm2Rneu>/Gnao1<+> PMID:30682176
- Acsl6: Acsl6<tm1.1Jeme>/Acsl6<tm1.1Jeme> PMID:30401738
- Rgs4: Rgs4<tm1.1Jbr>/Rgs4<tm1.1Jbr> PMID:15870291
- Rasd2: Rasd2<tm1Rdl>/Rasd2<tm1Rdl> PMID:15199135
- Stub1: Stub1<tm1Cpat>/Stub1<tm1Cpat> PMID:24113144
- Cacna1a: Cacna1a<Wb>/Cacna1a<+> PMID:17376154; Cacna1a<Wb>/Cacna1a<Wb> PMID:17376154; Cacna1a<tg-la>/Cacna1a<Wb> PMID:17376154; 8 more
- Src: Src<inl>/Src<inl> PMID:26464974
- Vegfa: Vegfa<tm2Pec>/Vegfa<tm2Pec> PMID:11381259
- Grid2: Grid2<ho-Nancy>/Grid2<ho-Nancy> PMID:11672610; Grid2<ho-4J>/Grid2<ho-4J> PMID:11672610; Grid2<tm1Mim>/Grid2<tm1Mim> PMID:7736576; 3 more
- Ncoa1 (nuclear receptor coactivator 1): Ncoa1<tm1Bwo>/Ncoa1<tm1Bwo> PMID:12514218
- Sgce: Sgce<tm1Ygl>/Sgce<tm1Ygl> PMID:16099459; Sgce<tm1Ygl>/Sgce<+> PMID:22040906; Sgce<Gt(148G1)Cmhd>/Sgce<+> PMID:27890709
- C9orf72: C9orf72<tm1Lagi>/C9orf72<tm1Lagi> PMID:27112497
- Tmgc9: Tmgc9/Tmgc9; Tmgc9/Tmgc9<+>
- Gnaq: Gnaq<tm1Soff>/Gnaq<tm1Soff> PMID:9391157
- Spg11: Spg11<Gt(EUCE0085f05)Hmgu>/Spg11<Gt(EUCE0085f05)Hmgu> PMID:26284655
- Wasf1: Wasf1<tm1Jsco>/Wasf1<tm1Jsco> PMID:12578964
- Cntnap1: Ccr10/Cntnap1<tm1Bhat>/Ccr10/Cntnap1<tm1Bhat> PMID:16551741; Cntnap1<shm>/Cntnap1<shm> PMID:6036114
- En1: En1<tm1(Otx2)Wrst>/En1<+> PMID:10490025
- Csf1r (colony stimulating factor 1 receptor): Csf1r<tm1Ers>/Csf1r<+> PMID:25497733
- Met: Met<tm2Cpo>/Met<tm4.1Cpo> PMID:12397180
- Arsa: Arsa<tm1Gie>/Arsa<tm1Gie> PMID:8962139
- Gm2a: Gm2a<tm1Rlp>/Gm2a<tm1Rlp> PMID:9223328
- Glra1 (glycine receptor, alpha 1 subunit): Glra1<tm1.1Geh>/Glra1<tm1.1Geh>; Glra1<tm2.1Geh>/Glra1<tm2.1Geh>; Glra1<m1Cpai>/Glra1<m1Cpai> PMID:28724750
- Sun1: Sun1<tm1.1Ktj>/Sun1<tm1.1Ktj> PMID:26035387
- Sctr: Sctr<tm1Brd>/Sctr<tm1Brd> PMID:17008357
- Dtna: Dtna<tm1Jrs>/Dtna<tm1Jrs> PMID:16540561; Dtna<tm1Jrs>/Dtna<tm1Jrs> PMID:37461313
- Dbnl: Dbnl<tm1Jwnd>/Dbnl<tm1Jwnd> PMID:16601697; Dbnl<tm1Jwnd>/Dbnl<+> PMID:16601697
- Pcdh9: Pcdh9<tm1Mjhk>/Pcdh9<tm1Mjhk> PMID:25802080
- Vps13b: Vps13b<em1Yosl>/Vps13b<em1Yosl> PMID:31495077
- Afg3l2: Afg3l2<par>/Afg3l2<par> PMID:18337413; Afg3l2<Emv66>/Afg3l2<Emv66> PMID:18337413; Afg3l2<Emv66>/Afg3l2<+> PMID:19625515
- Slc8a3: Slc8a3<tm1Sso>/Slc8a3<tm1Sso> PMID:14722618
- Prkn: Prkn<tm1Shn>/Prkn<tm1Shn> PMID:12930822; Prkn<tm1Shn>/Prkn<tm1Shn> PMID:24075852
- Vipr1: Vipr1<tm1Dgen>/Vipr1<tm1Dgen>
- Barhl2: Barhl2<tm1Gan>/Barhl2<tm1Gan> PMID:19339595
- Rhbdf1: Rhbdf1<tm1.1Mfm>/Rhbdf1<tm1.1Mfm> PMID:23969955
- Cplx2: Cplx2<tm1Bros>/Cplx2<tm1Bros> PMID:12915444; Cplx2<tm1Bros>/Cplx2<tm1Bros> PMID:20412316
- Otop1: Otop1<ied>/Otop1<ied> PMID:15730345
- Dync1h1: Dync1h1<Cra1>/Dync1h1<+> PMID:12730604; Dync1h1<Loa>/Dync1h1<+> PMID:12730604; Dync1h1<tm1.1Sjki>/Dync1h1<+> PMID:29379136
- Plcb4: Plcb4<tm1Dwu>/Plcb4<tm1Dwu> PMID:9861037
- Ip6k3: Ip6k3<tm1.1Snyd>/Ip6k3<tm1.1Snyd> PMID:26245967
- Btbd9: Btbd9<tm1d(EUCOMM)Wtsi>/Btbd9<tm1d(EUCOMM)Wtsi> PMID:31715135
- Chchd10: Chchd10<em3Dpn>/Chchd10<em3Dpn> PMID:35700042; Chchd10<em2Dpn>/Chchd10<em2Dpn> PMID:35700042
- Reln (reelin): Reln<m1Anu>/Reln<m1Anu>
- Borcs7: Borcs7<Q87X>/Borcs7<Q87X> PMID:30067980; Borcs7<Q87X>/Borcs7<tm1Bhk> PMID:30067980
- Cbln1os: Cbln1os<em1Xis>/Cbln1os<em1Xis> PMID:33762741
- Adnp: Adnp<em1Goz>/Adnp<+> PMID:34865853
- Celsr3 (cadherin, EGF LAG seven-pass G-type receptor 3): Celsr3<tm1Agof>/Celsr3<tm1Agof> PMID:15778712
- Grin2b: Grin2b<tm1.1Nhk>/Grin2b<tm1.1Nhk> PMID:23201971; Grin2b<tm1Rsp>/Grin2b<+> PMID:23201971
- Drd1: Drd1<tm1Jcd>/Drd1<tm1Jcd> PMID:10884517
- Sptbn2: Sptbn2<tm1Mjac>/Sptbn2<tm1Mjac> PMID:20371805; Sptbn2<Gt(XK442)Byg>/Sptbn2<+> PMID:20231455
- Rtn4r: Rtn4r<tm1Stmr>/Rtn4r<tm1Stmr> PMID:15504325
- Gena377: Gena377/Gena377<+>
- Clp1 (CLP1, cleavage and polyadenylation factor I subunit): Clp1<em1Slac>/Clp1<em1Slac> PMID:34548404; Clp1<em1Slac>/Clp1<em2Slac> PMID:34548404
- Dmd: Dmd<mdx>/Dmd<mdx> PMID:16540561; Dmd<mdx>/Y PMID:6583703; Dmd<mdx-5Cv>/Y PMID:21893021
- Gria2: Gria2<tm1Rod>/Gria2<tm1Rod> PMID:8938126; Gria2<tm1Rod>/Gria2<tm1Rod> PMID:16042312
- Cbln1 (cerebellin 1 precursor protein): Cbln1<tm1Jim>/Cbln1<tm1Jim> PMID:16234806
- Trim32: Trim32<Gt(BGA355)Byg>/Trim32<Gt(BGA355)Byg> PMID:19155210
- Slc25a12: Slc25a12<Gt(OST123999)Lex>/Slc25a12<Gt(OST123999)Lex> PMID:15987682
- Mag: Mag<tm1Rod>/Mag<tm1Rod> PMID:7516497
- Hspd1: Hspd1<Gt(OST171441)Lex>/Hspd1<+> PMID:23466696
- Dner: Dner<tm1Hta>/Dner<tm1Hta> PMID:16298139
- Cldn19: Cldn19<tm1Sts>/Cldn19<tm1Sts> PMID:15883201
- Ireb2: Ireb2<tm1.1Eal>/Ireb2<tm1.1Eal> PMID:24896637
- Mir592: Mir592<em1Jzhan>/Mir592<em1Jzhan> PMID:35365601
- Hprt1: Hprt1<tm1Detl>/Hprt1<tm1Detl> PMID:9413985; Hprt1<tm1Detl>/Y PMID:9413985; Hprt1<tm1(MAPT)Dph>/Y PMID:27297240
- Pde10a: Pde10a<tm1.1Njbr>/Pde10a<tm1.1Njbr> PMID:27058446
- Fuca1: Fuca1<tm1Tlub>/Fuca1<tm1Tlub> PMID:27491075
- Morc2a: Morc2a<em1Snupy>/Morc2a<+> PMID:34695197
- Adcy5: Adcy5<tm1Yish>/Adcy5<tm1Yish> PMID:12665504
- Myh10: Myh10<tm5Rsad>/Myh10<tm5Rsad> PMID:16481398
- Zic3: Zic3<Bn>/0 PMID:15450095
- Adgrg1: Adgrg1<tm1Lex>/Adgrg1<tm1Lex> PMID:19515912
- Mpz: Mpz<tm3.1Wra>/Mpz<tm3.1Wra> PMID:22689911; Mpz<tm3.1Wra>/Mpz<+> PMID:22689911; Mpz<tm1.1Wra>/Mpz<+> PMID:30239779
- Elavl4: Elavl4<tm1Okn>/Elavl4<tm1Okn> PMID:15764704
- Grin1: Grin1<tm1Blt>/Grin1<tm1Blt> PMID:10818139
- BY367451: BY367451<tm1.1Mdk>/BY367451<tm1.1Mdk> PMID:17005861; BY367451<tm1.1Mdk>/BY367451<+> PMID:17005861
- Lrrc7: Lrrc7<Tg(Myl2-TSPYL)1Sich>/Lrrc7<Tg(Myl2-TSPYL)1Sich> PMID:31582721
- Ciz1: Ciz1<Gt(IST13830B6)Tigm>/Ciz1<Gt(IST13830B6)Tigm> PMID:27163549
- Arv1 (ARV1 homolog, fatty acid homeostasis modulator): Arv1<tm1.2Geno>/Arv1<tm1.2Geno> PMID:29491146
- Gdap1: Gdap1<tm1.2Geno>/Gdap1<tm1.2Geno> PMID:25860513
- Syt2: Syt2<m1Ingm>/Syt2<m1Ingm> PMID:16642042
- Spast: Spast<tm1Jfnk>/Spast<tm1Jfnk>; Spast<tm1Jfnk>/Spast<+>
- Surf1: Surf1<tm1Zev>/Surf1<tm1Zev> PMID:12566387; Surf1<tm2.1Zev>/Surf1<tm2.1Zev> PMID:17210671
- Anp32e: Anp32e<Gt(RRK001)Byg>/Anp32e<Gt(RRK001)Byg> PMID:20844742
- Nrcam: Nrcam<tm1Fgr>/Nrcam<tm1Fgr> PMID:11449000; Nrcam<m1J>/Nrcam<m1J> PMID:28355569
- Wdr45: Wdr45<em1Wrst>/Wdr45<em1Wrst> PMID:34043061; Wdr45<em1Wrst>/Y PMID:34043061; Wdr45<em1Wrst>/Wdr45<+> PMID:34043061
- Trpv1: Trpv1<tm1Jul>/Trpv1<tm1Jul> PMID:19705551
- Lnpep: Lnpep<tm1.1Sych>/Lnpep<tm1.1Sych> PMID:19660563
- Chchd2: Chchd2<tm1Noha>/Chchd2<tm1Noha> PMID:33631794
- Htt: Htt<tm2Detl>/Htt<tm2Detl> PMID:17715336; Htt<tm2Detl>/Htt<+> PMID:25609071; Htt<tm5Detl>/Htt<+> PMID:28927719
- Nkx6-2: Nkx6-2<tm1Gow>/Nkx6-2<tm1Gow> PMID:15601927
- Ppp2r5d (protein phosphatase 2, regulatory subunit B', delta): Ppp2r5d<tm1Vjan>/Ppp2r5d<tm1Vjan> PMID:21482799
- Vps35: Vps35<tm1.1Mjff>/Vps35<tm1.1Mjff> PMID:33745227
- Vapb: Vapb<tm1.2Ics>/Vapb<tm1.2Ics> PMID:23446633; Vapb<tm1.1Tsud>/Vapb<tm1.1Tsud> PMID:26362257; Vapb<tm1.1Tsud>/Vapb<+> PMID:26362257
- Myo5a: Myo5a<d-n>/Myo5a<d-n> PMID:21508232
- Arx: Arx<tm3Kki>/Y PMID:19605412; Arx<tm4Kki>/Y PMID:19605412
- Cacnb4: Cacnb4<lh>/Cacnb4<lh> PMID:12223573
- Ap4b1: Ap4b1<tm1Lex>/Ap4b1<tm1Lex> PMID:18341993
- Trib2 (tribbles pseudokinase 2): Trib2<Tg(Thy1-Trh/APP*)2.1Ingm>/Trib2<Tg(Thy1-Trh/APP*)2.1Ingm> PMID:21900558
- Dscam: Dscam<del17>/Dscam<del17> PMID:18216855
- Ppm1l: Ppm1l<tm1Tkoba>/Ppm1l<tm1Tkoba> PMID:27680501
- Qki: Qki<qk-shk>/Qki<qk-shk> PMID:20506478
- Pole4: Pole4<tm1(KOMP)Vlcg>/Pole4<tm1(KOMP)Vlcg> PMID:29754823
- Hfe: Hfe<tm1.1Gfn>/Hfe<tm1.1Gfn> PMID:16491649
- Syt4: Syt4<tm1Hahe>/Syt4<tm1Hahe> PMID:10792055
- Gt(ROSA)26Sor: Gt(ROSA)26Sor<tm47(HTT)Arte>/Gt(ROSA)26Sor<+> PMID:26025364; Gt(ROSA)26Sor<tm48(HTT)Arte>/Gt(ROSA)26Sor<+> PMID:26025364; Gt(ROSA)26Sor<tm49(HTT)Arte>/Gt(ROSA)26Sor<+> PMID:26025364; 2 more
- Otog: Otog<twt>/Otog<twt> PMID:11178734
- Gena316: Gena316/Gena316<+>
- Rora: Rora<sg>/Rora<sg> PMID:13912552; Rora<tm1Mba>/Rora<tm1Mba> PMID:9520475
- Als2: Als2<tm1Cai>/Als2<tm1Cai> PMID:16107644; Als2<tm1Deng>/Als2<tm1Deng> PMID:17855450; Als2<tm1Garo>/Als2<tm1Garo> PMID:18558633
- Inpp5a: Inpp5a<Gt(OST50073)Lex>/Inpp5a<Gt(OST50073)Lex> PMID:26051944; Inpp5a<Gt(OST50073)Lex>/Inpp5a<+> PMID:26051944
- Vim: Vim<tm1Cba>/Vim<tm1Cba> PMID:9888296
- Dlg4: Dlg4<tm2.1Grnt>/Dlg4<tm2.1Grnt> PMID:20952458; Dlg4<tm1.1Tdoi>/Dlg4<tm1.1Tdoi> PMID:23268962
- Cmah: Cmah<tm1Ykoz>/Cmah<tm1Ykoz> PMID:17420276
- Prrt2 (proline-rich transmembrane protein 2): Prrt2<tm1d(KOMP)Wtsi>/Prrt2<tm1d(KOMP)Wtsi> PMID:32891704; Prrt2<tm1d(KOMP)Wtsi>/Prrt2<+> PMID:32891704
- Kcnq1: Kcnq1<tm2Kpfe>/Kcnq1<tm2Kpfe> PMID:15498462
- Selenop: Selenop<tm1Kohr>/Selenop<tm1Kohr> PMID:12521380; Selenop<tm1Rfb>/Selenop<tm1Rfb> PMID:12574155; Selenop<tm1Rfb>/Selenop<tm1Rfb> PMID:22487427
- Mirc32: Mirc32<tm1.2Eno>/Mirc32<tm1.2Eno> PMID:19720868
- Sod1: Sod1<m1H>/Sod1<m1H> PMID:25468678
- Atxn7: Atxn7<tm1Hzo>/Atxn7<+> PMID:12575948
- Plp1: Plp1<jp-rsh>/Y PMID:12645075; Plp1<tm1Wst>/Plp1<tm1Wst> PMID:7526402; Plp1<tm2Wst>/Plp1<tm2Wst> PMID:7526402; 4 more
- Ndrg1: Ndrg1<em1Lxli>/Ndrg1<em1Lxli> PMID:35708320
- Cldn11: Cldn11<tm1Ral>/Cldn11<tm1Ral> PMID:10612400
- Hmbs: Hmbs<tm1.1Rjde>/Hmbs<tm1.1Rjde> PMID:30615115
- Brinp1: Brinp1<tm1Imts>/Brinp1<tm1Imts> PMID:24528488
- Cckbr: Cckbr<tm1Tom>/Cckbr<tm1Tom> PMID:11682252
- Dock3: Dock3<tm1Dasc>/Dock3<tm1Dasc> PMID:19129390
- Jakmip1: Jakmip1<tm1(KOMP)Vlcg>/Jakmip1<tm1(KOMP)Vlcg> PMID:26627310
- Ubr1: Ubr1<tm1Avar>/Ubr1<tm1Avar> PMID:11689692
- Mafg: Mafg<tm1Jeng>/Mafg<tm1Jeng> PMID:9679061
- Slc2a1: Slc2a1<tm1Dcdv>/Slc2a1<+> PMID:16497725
- Taco1: Taco1<m1Anu>/Taco1<m1Anu> PMID:27319982
- Sigmar1: Sigmar1<Gt(OST422756)Lex>/Sigmar1<Gt(OST422756)Lex> PMID:20167253
- Minar2: Minar2<tm1b(KOMP)Wtsi>/Minar2<tm1b(KOMP)Wtsi> PMID:32954300
- Trmt1l: Trmt1l<Gt(W027A02)Wrst>/Trmt1l<Gt(W027A02)Wrst> PMID:17198746
- Spg7: Spg7<tm1Eir>/Spg7<tm1Eir> PMID:14722615
- Uchl1: Uchl1<tm1Dgen>/Uchl1<tm1Dgen> PMID:22355774; Uchl1<gad-J>/Uchl1<gad-J> PMID:18771733
- Snca: Snca<tm1.1Koks>/Snca<+> PMID:18622040
- Gas7: Gas7<tm1Slch>/Gas7<tm1Slch> PMID:22662195
- Art4: Do/Do
- Jph3: Jph3<tm1Hta>/Jph3<tm1Hta> PMID:11906164
- Scyl1: Scyl1<m1Btlr>/Scyl1<m1Btlr>
- Sstr2: Sstr2<tm1Pce>/Sstr2<tm1Pce> PMID:12752788
- Immt: Immt<Gt(AW0256)Wtsi>/Immt<+> PMID:36974636
- Marveld1: Marveld1<tm1.2Liy>/Marveld1<tm1.2Liy> PMID:30250269
- Bicd2: Bicd2<tm1.1Hgrd>/Bicd2<tm1.1Hgrd> PMID:24614806
- Zfp106: Zfp106<tm1a(KOMP)Wtsi>/Zfp106<tm1a(KOMP)Wtsi> PMID:26604141
- Nf1: Nf1<tm1Cbr>/Nf1<tm1Cbr> PMID:11279521
- Ercc6: Ercc6<tm1Gvh>/Ercc6<tm1Gvh> PMID:9150142
- Zdhhc17: Zdhhc17<Gt(RRJ233)Byg>/Zdhhc17<Gt(RRJ233)Byg> PMID:21775500
- Washc4: Washc4<em1Ssod>/Washc4<em1Ssod> PMID:33749590
- Gabrb3: Gabrb3<tm1Geh>/Gabrb3<tm1Geh> PMID:9108119
- Grin2c: Grin2c<tm1(Grin2b)Ulme>/Grin2c<tm1(Grin2b)Ulme> PMID:15519237
- Aspa: Aspa<nur7>/Aspa<nur7> PMID:18987190; Aspa<tm1a(EUCOMM)Wtsi>/Aspa<tm1a(EUCOMM)Wtsi> PMID:21625469; Aspa<deaf14>/Aspa<deaf14> PMID:24682784; 1 more
- Fig4: Fig4<plt1>/Fig4<plt1> PMID:17572665
- Npas3: Npas3<tm1Ewb>/Npas3<tm1Ewb> PMID:16190882
- Ttll7: Ttll7<tm1Seto>/Ttll7<tm1Seto> PMID:37238654
- Wwox: Wwox<em1Mald>/Wwox<em1Mald> PMID:36828035
- Pitrm1: Pitrm1<tm1a(KOMP)Wtsi>/Pitrm1<+> PMID:26697887
- Gdf15 (growth differentiation factor 15): Gdf15<tm1Kuns>/Gdf15<tm1Kuns> PMID:19864576
- Cacna2d2: Cacna2d2<tm1Svi>/Cacna2d2<tm1Svi> PMID:15331424
- Mtmr14: Mtmr14<tm1Ckq>/Mtmr14<tm1Ckq> PMID:19465920
- Elfn1: Elfn1<tm1(KOMP)Vlcg>/Elfn1<tm1(KOMP)Vlcg> PMID:24312227
- Mir145a (microRNA 145a): Mir145a<tm1Eno>/Mir145a<tm1Eno> PMID:19720868
- Lamb1 (laminin B1): Lamb1<Lt>/Lamb1<+> PMID:26705335
- Lrp2: Lrp2<m267Asp>/Lrp2<m267Asp> PMID:20653565
- Bckdk: Bckdk<Gt(OST79912)Lex>/Bckdk<Gt(OST79912)Lex> PMID:27912058
- Tubb4a: Tubb4a<em1Avan>/Tubb4a<em1Avan> PMID:32463361; Tubb4a<Jit>/Tubb4a<+> PMID:35171680
- Fxr2: Fxr2<tm1Cgr>/Fxr2<tm1Cgr> PMID:11875043
- Rps6ka3: Rps6ka3<tm1Ljg>/Y PMID:11113183
- Hax1: Hax1<tm1Jni>/Hax1<tm1Jni> PMID:18288109; Hax1<tm1.1Gach>/Hax1<tm1.1Gach> PMID:20865787
- Naglu: Naglu<tm1Efn>/Naglu<tm1Efn> PMID:17712420
- B3galt2: B3galt2<tm1Dgen>/B3galt2<tm1Dgen>

Further genes annotated to more specific terms (49):
- Epha4 (Eph receptor A4)
- Agrn (agrin)
- nur48
- Atp8a2 (ATPase, aminophospholipid transporter-like, class I, type 8A, member 2)
- Gal3st1 (galactose-3-O-sulfotransferase 1)
- Nur67
- nur62
- Clcn1 (chloride channel, voltage-sensitive 1)
- Tim (translocation induced circling mutation)
- Thoc2 (THO complex 2)
- Atf2 (activating transcription factor 2)
- Shc1 (src homology 2 domain-containing transforming protein C1)
- Kcnn2 (potassium intermediate/small conductance calcium-activated channel, subfamily N, member 2)
- nur64
- Ntf3 (neurotrophin 3)
- Dmrt3 (doublesex and mab-3 related transcription factor 3)
- hpc (hyperspiny Purkinje cell)
- tor (tortured)
- nur54
- Etv1 (ets variant 1)
- flim
- Zic1 (zinc finger protein of the cerebellum 1)
- nur53
- Vamp1 (vesicle-associated membrane protein 1)
- nd (nodding)
- Ldb3 (LIM domain binding 3)
- nur56
- nur49
- ti (tipsy)
- Trpc3 (transient receptor potential cation channel, subfamily C, member 3)
- Grm1 (glutamate receptor, metabotropic 1)
- Dnm1 (dynamin 1)
- Adgrg6 (adhesion G protein-coupled receptor G6)
- Etv4 (ets variant 4)
- Gli2 (GLI-Kruppel family member GLI2)
- mneu (motor neuron disease)
- nur61
- Cdk4 (cyclin dependent kinase 4)
- nur55
- cod (cerebellar outflow degeneration)
- Lama4 (laminin, alpha 4)
- Fus (fused in sarcoma)
- Galc (galactosylceramidase)
- Lx (luxate)
- Cycs (cytochrome c, somatic)
- Dclk1 (doublecortin-like kinase 1)
- Lpin1 (lipin 1)
- Cntn1 (contactin 1)
- Rnf170 (ring finger protein 170)
